GO term: embryonic heart tube morphogenesis
Species: Rattus norvegicus
Database: Gene Ontology annotations
Description: The process in which the anatomical structures of the embryonic heart tube are generated and organized. The embryonic heart tube is an epithelial tube that will give rise to the mature heart.
Identifier: GO:0003143
Parent terms: is a embryonic morphogenesis; is a epithelial tube morphogenesis; part of heart morphogenesis; part of embryonic heart tube development; part of embryonic organ morphogenesis
Child terms with annotated genes: heart looping (58); embryonic heart tube formation (1)
Aspect: biological process
Evidence codes: IEA electronic annotation; ISO sequence orthology; ISS sequence or structural similarity

Genes annotated directly (6):
- Acvr1 (activin A receptor type 1): involved in, ISO
- Megf8 (multiple EGF-like-domains 8): involved in, ISS; ISO
- Ryr2 (ryanodine receptor 2): involved in, ISS; IEA; ISO
- Tead1 (TEA domain transcription factor 1): acts upstream of or within, ISO
- Tead2 (TEA domain transcription factor 2): acts upstream of or within, ISO
- Yap1 (Yes1 associated transcriptional regulator): acts upstream of or within, ISO

Genes annotated directly: involved in, IEA; ISO (4):
- Sox17 (SRY-box transcription factor 17)
- Tbx20 (T-box transcription factor 20)
- Hes1 (hes family bHLH transcription factor 1)
- Mesp1 (mesoderm posterior bHLH transcription factor 1)

Further genes annotated to more specific terms (55):
Aplnr, Arl13b, Asb2, C2cd3, Ccdc39, Ccdc40, Cfc1, Cited2, Dll1, Dnaaf1, Dnaaf19, Dvl1, Dvl2, Eng, Fgf8, Folr1, Foxh1, Gata4, Gja1, Hand1, Hand2, Hif1a, Ift172, Ift38, Ift52,
Ift57, Ihh, Kdm2a, Kif3a, Lbx1, Lrp6, Mef2c, Mib1, Mical2, Nkx2-5, Nodal, Notch1, Notch2, Noto, Nphp3, Ovol2, Psen1, Shh, Smad3, Smo, Srf, Stil, Sufu, Tbx3, Tgfbr2,
Tmed2, Vangl2, Wnt3a, Wnt5a, Zic3
